adult pheromone-sensing neuron
Drosophila melanogaster, Alliance of Genome Resources curated wild-type expression

Any adult neuron that is capable of some detection of pheromone that is part of sensory perception.

Identifier: FBbt:00058247
Parent terms: is a adult sensory neuron; is a pheromone-sensing neuron
Child terms with annotated genes: adult pheromone-sensing neuron of leg (3); adult olfactory receptor neuron Or65 (3); adult olfactory receptor neuron Or67d (5); adult olfactory receptor neuron Or69a (1); adult olfactory receptor neuron Or47b (19); adult olfactory receptor neuron Or88a (12)

Genes expressed here (1):
- ppk23 (pickpocket 23): (adult stage, in situ reporter) PMID:28164781

Further genes annotated to more specific terms (29):
VGlut, acj6, ppk25, rn, Ten-a, Or65c, Fer1, DIP-theta, dpr3, dpr8, DIP-eta, Or65b, dpr10, Or88a, Xbp1, DIP-delta, dpr2, ATP8B, dpr5, Or69a, dpr9, amos, Or65a, dpr11, Or67d,
fru, Eip93F, Ten-m, Or47b
